Organism: Danio rerio
Source: Alliance of Genome Resources disease annotations
Evidence codes: IEA electronic annotation

Associated genes (3):
- krt8 (keratin 8): implicated via orthology, IEA based on KRT74 (Hsa)
- krt5 (keratin 5): implicated via orthology, IEA based on KRT74 (Hsa)
- zgc:158846 (zgc:158846): implicated via orthology, IEA based on KRT74 (Hsa)

Disease: hypotrichosis 3
A hypotrichosis that has material basis in a autosomal dominant mutation of the KRT74 gene on chromosome 12q13.13.
Identifier: DOID:0110700
Synonyms: HTSS2; HYPOTRICHOSIS SIMPLEX OF THE SCALP 2; HYPT3
Parent terms: is a autosomal dominant disease; is a hypotrichosis
